Organism: Rattus norvegicus
Source: Alliance of Genome Resources disease annotations
Evidence codes: IEA electronic annotation

Associated genes (1):
- Ppib (peptidylprolyl isomerase B): implicated via orthology, IEA based on PPIB (Hsa), Ppib (Mmu)

Disease: osteogenesis imperfecta type 9
An osteogenesis imperfecta that has material basis in mutation in the PPIB gene on chromosome 15q22.
Identifier: DOID:0110349
Synonyms: OI9; OI, Type IX; Osteogenesis Imperfecta, Sillence Type II-III, Without Abnormality of Type I Collagen; osteogenesis imperfecta type IX; PPIB-RELATED CONDITION
Parent terms: is a autosomal recessive disease; is a osteogenesis imperfecta
